GO term: diacylglycerol catabolic process
Species: Drosophila melanogaster
Database: Gene Ontology annotations
Description: The chemical reactions and pathways resulting in the breakdown of diacylglycerol, a glyceride in which any two of the R groups (positions not specified) are acyl groups while the remaining R group can be either H or an alkyl group.
Identifier: GO:0046340
Synonyms: diacylglycerol breakdown; diacylglycerol catabolism; diacylglycerol degradation; diglyceride catabolism
Parent terms: is a diacylglycerol metabolic process; is a acylglycerol catabolic process
Aspect: biological process
Evidence codes: IBA biological aspect of ancestor

Genes annotated directly (1):
- inaE (inactivation no afterpotential E): involved in, IBA
